# loss of punctate nuclear protein localization during cellular response to ionizing radiation

Organism: Schizosaccharomyces pombe
Source: PomBase single-locus phenotype annotations

A cell phenotype in which a protein that is normally localized to discrete regions in the nucleus, visible as foci or dots by microscopy, is abnormally localized such that dots cannot be observed during a cellular response to ionizing radiation.

Genes whose perturbation gives this phenotype (4):
- crb2 (DNA repair protein): crb2-T187A (amino_acid_mutation, Not assayed or wild type, microscopy) PMID:24074952; crb2-V184K (amino_acid_mutation, Not assayed or wild type, microscopy) PMID:24074952; crb2-T235A (amino_acid_mutation, Not assayed or wild type, microscopy) PMID:24074952; 2 more
- mdb1 (BRCT domain protein Mdb1): mdb1-(105-624) (partial_amino_acid_deletion, Not assayed or wild type, microscopy) PMID:26160178; mdb1-K434M (amino_acid_mutation, Not assayed or wild type, microscopy) PMID:24806815; mdb1-S392A (amino_acid_mutation, Not assayed or wild type, microscopy) PMID:24806815
- pdp1 (PWWP domain protein Pdp1): pdp1delta (deletion, western blot used in manual assertion) PMID:19250904
- rad4 (BRCT domain protein Rad4): rad4-K151E (amino_acid_mutation, Not assayed or wild type, microscopy) PMID:24074952; rad4-K56E (amino_acid_mutation, Not assayed or wild type, microscopy) PMID:24074952

Identifier: FYPO:0003129
Synonyms: abolished punctate nuclear protein localization during cellular response to ionizing radiation; loss of punctate nuclear protein localisation during cellular response to ionising radiation; loss of punctate nuclear protein localization during cellular response to ionizing radiation during vegetative growth; loss of punctate nuclear protein localization during cellular response to IR
Parent terms: is a decreased punctate nuclear protein localization during cellular response to ionizing radiation; is a loss of punctate nuclear protein localization
